microRNA set: mir-1729
Organism: Gallus gallus
Source: miEAA, miRBase Family precursor

microRNAs (1):
- gga-mir-1729
